# hypoxanthine phosphoribosyltransferase activity

Organism: Dictyostelium discoideum
Source: Gene Ontology annotations
Aspect: molecular function
Evidence codes: IBA biological aspect of ancestor; IEA electronic annotation

Catalysis of the reaction: IMP + diphosphate = hypoxanthine + 5-phospho-alpha-D-ribose 1-diphosphate.

Genes annotated directly (1):
- hprT (hypoxanthine phosphoribosyltransferase): enables, IEA; IBA

Identifier: GO:0004422
Parent terms: is a purine phosphoribosyltransferase activity
